Organism: Schizosaccharomyces pombe
Source: PomBase single-locus phenotype annotations

Genes whose perturbation gives this phenotype (1):
- clr6 (class 1 histone deacetylase Clr6): clr6-1 (amino_acid_mutation, Not assayed or wild type, Western blot assay) PMID:12773392; clr6-1 (amino_acid_mutation, Not assayed or wild type, Western blot assay) PMID:15483052

Further genes annotated to more specific terms (14):
- hat1 (histone acetyltransferase Hat1)
- mcl1 (DNA polymerase alpha accessory factor Mcl1)
- hrp1 (CENP-A chaperone, CHD family Hrp1)
- spt6 (transcription elongation factor Spt6)
- pst1 (Clr6 I prime and Rpd3L histone deacetylase complex subunit Pst1)
- clr3 (class 2 histone deacetylase Clr3)
- fft3 (protein Fft3)
- pol1 (DNA-directed DNA polymerase alpha catalytic subunit POL1)
- scm3 (CENP-A histone chaperone Scm3)
- pcr1 (DNA-binding transcription factor Pcr1)
- mis18 (kinetochore protein Mis18)
- mis16 (histone H4 chaperone, CENP-A recruiting complex CENP-A chaperone Mis16)
- tor1 (TORC2 serine/threonine protein kinase Tor1)
- clr4 (histone lysine H3-K9 methyltransferase (Suv39) Clr4)

Phenotype: increased histone H4 acetylation during vegetative growth
A cellular process phenotype observed in the vegetative growth phase of the life cycle in which histone H4 acetylation occurs to a greater extent than normal.
Identifier: FYPO:0002365
Parent terms: is a abnormal histone H4 acetylation during vegetative growth
Child terms with annotated genes: increased histone H4 acetylation at centromere central core during vegetative growth (3); increased histone H4-K12 acetylation at subtelomere during vegetative growth (3); increased histone H4-K16 acetylation at telomere during vegetative growth (1); increased histone H4-K12 acetylation at centromere inner repeat during vegetative growth (1); increased histone H4-K16 acetylation at subtelomeric heterochromatin during vegetative growth (3); increased histone H4-K12 acetylation at centromere during vegetative growth (8); increased histone H4-K8 acetylation at centromere outer repeat during vegetative growth (3); increased histone H4-K16 acetylation at centromere outer repeat during vegetative growth (3); increased histone H4-K5 acetylation at centromere central core during vegetative growth (2); increased histone H4-K8 acetylation at centromere central core during vegetative growth (3); increased histone H4-K8 acetylation at subtelomeric heterochromatin during vegetative growth (1)
